Organism: Mus musculus
Source: miEAA, miRTarBase mature

microRNAs (4):
mmu-miR-34a-5p, mmu-miR-34b-5p, mmu-miR-34c-5p, mmu-miR-541-5p

microRNA set: Vcl
